# abnormal development of primary heart field

Organism: Xenopus laevis
Source: Xenbase phenotype annotations

An abnormal development of the primary heart field.

Genes whose perturbation gives this phenotype (2):
- kmt2d.L (lysine methyltransferase 2D L homeolog): morpholino injection PMID:30980591
- kmt2d.S (lysine methyltransferase 2D S homeolog): morpholino injection PMID:30980591

Identifier: XPO:0132628
